Set: ZBTB20-AS3
Species: Homo sapiens
Database: Enrichr library lncHUB lncRNA Co-Expression
Set type: genes whose expression correlates most with the named gene across public RNA-seq samples
Resource: https://amp.pharm.mssm.edu/lnchub/

Genes (100):
- ACACA (acetyl-CoA carboxylase alpha)
- ALMS1 (ALMS1 centrosome and basal body associated protein)
- ANKAR (ankyrin and armadillo repeat containing)
- ANKRD61 (ankyrin repeat domain 61)
- ASB14 (ankyrin repeat and SOCS box containing 14)
- ASH1L (ASH1 like histone lysine methyltransferase)
- BAZ2B (bromodomain adjacent to zinc finger domain 2B)
- BDP1 (BDP1 general transcription factor IIIB subunit)
- BIRC6 (baculoviral IAP repeat containing 6)
- BLTP1 (bridge-like lipid transfer protein family member 1)
- BRAF (B-Raf proto-oncogene, serine/threonine kinase)
- C11orf65 (chromosome 11 open reading frame 65)
- CCDC144A (coiled-coil domain containing 144A)
- CDKL5 (cyclin dependent kinase like 5)
- CFAP69 (cilia and flagella associated protein 69)
- CHD9 (chromodomain helicase DNA binding protein 9)
- CSKMT (citrate synthase lysine methyltransferase)
- DDI2 (DDI proteasomal shuttling factor 2)
- DDX6 (DEAD-box helicase 6)
- DEFB121 (defensin beta 121)
- EDRF1 (erythroid differentiation regulatory factor 1)
- ELK4 (ETS transcription factor ELK4)
- ERCC6L2 (ERCC excision repair 6 like 2)
- GCNT7 (glucosaminyl (N-acetyl) transferase family member 7)
- GDAP2 (ganglioside induced differentiation associated protein 2)
- GOLGB1 (golgin B1)
- HELZ (helicase with zinc finger)
- INO80D (INO80 complex subunit D)
- JMJD1C (jumonji domain containing 1C)
- KCNRG (potassium channel regulator)
- KIF27 (kinesin family member 27)
- KMT2A (lysine methyltransferase 2A)
- KMT2C (lysine methyltransferase 2C)
- LCLAT1 (lysocardiolipin acyltransferase 1)
- LCOR (ligand dependent nuclear receptor corepressor)
- MALT1 (MALT1 paracaspase)
- MBD5 (methyl-CpG binding domain protein 5)
- MGA (MAX dimerization protein MGA)
- MTRNR2L13 (MT-RNR2 like 13 (pseudogene))
- N4BP2L2 (NEDD4 binding protein 2 like 2)
- NHLRC2 (NHL repeat containing 2)
- NOTCH2NLA (notch 2 N-terminal like A)
- OCLM
- OR1L6 (olfactory receptor family 1 subfamily L member 6)
- OR2A2 (olfactory receptor family 2 subfamily A member 2)
- OR2D2 (olfactory receptor family 2 subfamily D member 2)
- OR51A2 (olfactory receptor family 51 subfamily A member 2)
- OR51A4 (olfactory receptor family 51 subfamily A member 4)
- OR51A7 (olfactory receptor family 51 subfamily A member 7)
- OR51C1 (olfactory receptor family 51 subfamily C member 1)
- OR51F1 (olfactory receptor family 51 subfamily F member 1)
- OR51F2 (olfactory receptor family 51 subfamily F member 2)
- OR51G2 (olfactory receptor family 51 subfamily G member 2)
- OR51L1 (olfactory receptor family 51 subfamily L member 1)
- OR51S1 (olfactory receptor family 51 subfamily S member 1)
- OR51T1 (olfactory receptor family 51 subfamily T member 1)
- PBOV1 (prostate and breast cancer overexpressed 1)
- PHC3 (polyhomeotic homolog 3)
- POTEG (POTE ankyrin domain family member G)
- POTEH (POTE ankyrin domain family member H)
- POTEM (POTE ankyrin domain family member M)
- POU5F2 (POU domain class 5, transcription factor 2)
- PRR16 (proline rich 16)
- PRSS48 (serine protease 48)
- RALGAPA1 (Ral GTPase activating protein catalytic subunit alpha 1)
- RALGAPA2 (Ral GTPase activating protein catalytic subunit alpha 2)
- RAX (retina and anterior neural fold homeobox)
- RC3H1 (ring finger and CCCH-type domains 1)
- RCHY1 (ring finger and CHY zinc finger domain containing 1)
- RYR2 (ryanodine receptor 2)
- SHPRH (SNF2 histone linker PHD RING helicase)
- SLC15A2 (solute carrier family 15 member 2)
- SPATA31G1 (SPATA31 subfamily G member 1)
- SPMIP2 (sperm microtubule inner protein 2)
- STX17 (syntaxin 17)
- TAS2R13 (taste 2 receptor member 13)
- TAS2R19 (taste 2 receptor member 19)
- TAS2R30 (taste 2 receptor member 30)
- TBCEL (tubulin folding cofactor E like)
- TENM1 (teneurin transmembrane protein 1)
- THAP6 (THAP domain containing 6)
- TNRC6B (trinucleotide repeat containing adaptor 6B)
- UBN2 (ubinuclein 2)
- USF3 (upstream transcription factor family member 3)
- UTRN (utrophin)
- VPS13C (vacuolar protein sorting 13 homolog C)
- WDR74 (WD repeat domain 74)
- XKR6 (XK related 6)
- XRN1 (5'-3' exoribonuclease 1)
- ZBTB20 (zinc finger and BTB domain containing 20)
- ZC3H6 (zinc finger CCCH-type containing 6)
- ZFHX3 (zinc finger homeobox 3)
- ZFX (zinc finger protein X-linked)
- ZNF460 (zinc finger protein 460)
- ZNF483 (zinc finger protein 483)
- ZNF532 (zinc finger protein 532)
- ZNF717 (zinc finger protein 717)
- ZNF782 (zinc finger protein 782)
- ZNF808 (zinc finger protein 808)
- ZNF852 (zinc finger protein 852)
